Organism: Homo sapiens
Source: Harmonizome dataset DISEASES Text-mining Gene-Disease Association Evidence Scores
Set type: disease
Association: gene-disease associations from automated text-mining of biomedical literature
Measurement: association by text-mining

Genes (20):
TTR, LYZ, GSN, APCS, SAA2, APOA1, MBTPS2, EFNA5, ASPN, SAA1, IAPP, B2M, TNNT2, CACNA1A, SDC2, COL2A1, FBN1, APOA2, APOE, NPPB

Gene set: transthyretin amyloidosis
An amyloidosis that is characterized by a loss of sensation in the extremities, cardiomyopathy, nephropathy, vitreous opacities, and CNS amyloidosis resulting from abnormal deposits of amyloid protein in the body's organs and tissues and has_material_basis_in autosomal dominant inheritance of mutations in the TTR gene. (Human Disease Ontology, DOID_0050638)
